Signature: Stomach_Galamb08_24genes
Species: Homo sapiens
Database: GeneSigDB
Description: Table 2a Genes differentially expressed (RMA and MAS 5 overlaps) between the subgroups ER+ HP+ vs HP?
Tissue: Stomach
Study organism: Human
Platform: affy_U133Plus2
Source paper: PMID 18321301, Table2a1

Genes (19):
ASRGL1 BIRC3 CD48 CSF2RB CXCL13 CXCR4 CYRIA ERBB2 FCMR GABBR1 HDAC9 HLA-DMA HLA-DQA2 HLA-DQB1 IGLC2 IL7R MS4A1 PTPRC Z82188.1
